esophagus
Rattus norvegicus, TISSUES (Jensen lab), knowledge channel; confidence from 1 to 5

A muscular tube that in humans is about nine inches (23 centimeters) long and passes from the pharynx down the neck between the trachea and the spinal column and behind the left bronchus where it pierces the diaphragm slightly to the left of the middle line and joins the cardiac end of the stomach.

Identifier: BTO:0000959
Parent terms: part of alimentary canal
Aspect: BrendaTissueOBO

Genes annotated directly (1):
- Nmbr (neuromedin B receptor): confidence 4, UniProtKB-RC
